# developmental and epileptic encephalopathy 41

Organism: Xenopus tropicalis
Source: Alliance of Genome Resources disease annotations
Evidence codes: IEA electronic annotation

A developmental and epileptic encephalopathy characterized by onset in the first days or weeks of life of seizures, severely impaired psychomotor development, and brain anomalies including delayed myelination, thin corpus callosum, and cerebral atrophy that has material basis in heterozygous mutation in the SLC1A2 gene on chromosome 11p13.

Associated genes (2):
- LOC100496635 (excitatory amino acid transporter 2): implicated via orthology, IEA based on Eaat2 (Dme)
- slc1a2 (solute carrier family 1 member 2): implicated via orthology, IEA based on Eaat2 (Dme), SLC1A2 (Hsa), slc1a2b (Dre)

Identifier: DOID:0080442
Synonyms: DEE41; early infantile epileptic encephalopathy 41; EIEE41; SLC1A2-related condition
Parent terms: is a early infantile epileptic encephalopathy; is a autosomal dominant disease; is a developmental and epileptic encephalopathy
